ZKSCAN4 (zinc finger with KRAB and SCAN domains 4)
Homo sapiens, ChEA3 tissue library, retina

Content: genes co-expressed with the factor in samples of this tissue

Co-expressed genes (300):
RFESD, ABCA11P, RP11-453E17.3, SHLD3, METTL18, ASTE1, PMS2P1, SPATA31H1, TRMT61B, RP4-657E11.10, PUS3, YAE1, ACTR8, MSTO2P, ZSCAN16, MRPS31P4, AC069282.6, MBLAC2, FASTKD2, FSAF1, ZNF691, TMEM216, ZFP69, PIGF, RP11-611L7.2,
AC011290.5, BTF3L4P2, POLR1H, C3orf38, ANAPC10, TRMT10A, CAAP1, SLC25A15, CREB3L4, AC008810.1, AL135745.1, RP11-27I1.4, RPP38, RAMACL, TTC9C, PFN4, MISFA, RPSAP41, PHOSPHO2, MED7, LRRC70, MED30, UQCC6, RP11-80H18.3, SPATA24,
PDSS1, MPRIPP1, TRIM60P18, ERCC8, GPHRB, CCT6A2P, RFXAP, FASTKD3, NARS2, ENO4, FPGT, AK3P3, EIF3EP1, TAS2R14, APOM, DYNLT2, RP11-815J4.6, RP11-278C7.1, RBM45, ZHX1-C8orf76, ZKSCAN8P1, COMMD2, SEPSECS, SFR1, TMEM42,
SLC29A3, TAF11, MCEE, DHX15, ATRIP, NUFIP1, FKBPL, PHB1P9, MTRES1, SDHAP3, C1orf74, EIF3E, ELOCP19, MAP6D1, TAS2R20, ZNF670, TRIM27, NUDT5, SLC19A2, HMGB1P35, TFB1M, C1orf50, GCFC2, TMEM128, RP11-777F6.3,
MRPS31, RP9, BEST4, RP11-408P14.1, RP11-864I4.1, ZNF517, DBR1, ACMSD, E2F6, ZBED8L, RP3-382I10.7, ELMOD2, SDHAF3, ZNF189, TIPRL, RPS4XP16, LIPT2, ARL9, RP11-62J1.3, CRIPT, ZBTB26, HNRNPLL, MARS2, AC006042.8, OSGEPL1,
EIF3F, CYP2R1, CTAGE7P, PDIA3P1, NSUN7, RP4-635E18.9, PLPP5, NSL1, RP1-283E3.4, TLCD4-RWDD3, MMP21, SMARCC1, SPDYA, SEC14L1P1, ADGRA3, ZBTB9, ZNF184, TRIT1, RP11-366M4.11, RP11-573M3.3, NUDT17, RP11-562I5.1, DEUP1, LDAH, RP4-777O23.3,
ETAA1, DCP2, RPL7, RP11-467H10.1, BUD13, SETDB1, MTERF3, PXMP2, DYNLT2B, ASPRV1, FUT4, RP11-490K7.4, MRPL44, ZNF680, MRPL32, SLC35A1, EIF2D, PP2D1, ARMH1, GUSBP3, PJVK, C8orf44, ZNF732, EXOSC9, KRT18P63,
RMDN1, FDXACB1, GTF3C4, FRAT2, KRR1P1, LMO1, MINDY4, KBTBD6, ZNF322, ANKRD49, WDR75, TAS2R15P, RP11-91P24.3, RPL30, CDH12P2, AP4M1, RP11-340I6.6, GORAB, DUS4L, BPHL, ZC3H11B, PHB1P4, RP4-740C4.5, AADAT, DORIP1,
DNAAF2, RP11-577H5.1, PUS10, MYCL, VCPKMT, FAM86C2P, PNPT1P1, TAF1A, RPL10A, SS18L2, RNF139, ZNF138, ACTL6A, TMEM218, NTAQ1, DENND6A, TTC27, FAM217A, THUMPD2, RP5-966M1.7, ZBTB5, FRAT1, PARS2, GNPAT, CEPT1,
ANKRD16, FBXO4, GPHRA, RP11-263K4.1, ZNF485, ZSCAN12P1, TAS2R19, SNRPE, RIMKLBP2, GPR27, RP11-380G5.3, CTD-2235C13.1, TAS2R46, RP11-87O11.1, CDC23, WDR33, CCDC74B, TMEM234, ANKRD18EP, SIRT4, WDR53, ALG6, PPOX, RP11-631M21.7, MTARC2,
TAS2R31, EEF1A1P32, RPL35A, TRAM1L1, HADH, DUTP6, DCLRE1A, ZNF165, BIVM, INTS9, GMCL1, GOPC, PTMAP1, ALKBH1, RPS20, TAS2R10, MED20, RP4-682C21.2, NRARP, SLC10A7, TMEM81, UBE2D1, RP11-210N13.1, CCDC138, CCDC152,
FCF1P2, PTGES3P2, C10orf88, TRIM17, ZNF572, RP11-15K19.2, RP11-378J18.6, AC012358.4, RP11-335G20.7, ZNF239, CIBAR1, CH17-264B6.4, ASS1P2, RPL12P25, MSTO1, FAM186B, CRYZP1, RPL5, RP11-568G11.4, GNRH1, KRABD1, OSBPL9P4, SUMO4, CD27, RP11-723O4.6
